Organism: Homo sapiens
Source: KEA3, STRING.bind library
Content: physical partners from STRING

Interacting proteins (49):
- LNX1 (ligand of numb-protein X 1)
- EPHA7 (EPH receptor A7)
- FYN (FYN proto-oncogene, Src family tyrosine kinase)
- IGDCC3 (immunoglobulin superfamily DCC subclass member 3)
- GRAPL (GRB2 related adaptor protein like)
- DLG5 (discs large MAGUK scaffold protein 5)
- EPHA6 (EPH receptor A6)
- SGK3 (serum/glucocorticoid regulated kinase family member 3)
- NUMB (NUMB endocytic adaptor protein)
- EFNA3 (ephrin A3)
- EPHA4 (EPH receptor A4)
- BLK (BLK proto-oncogene, Src family tyrosine kinase)
- EPHA3 (EPH receptor A3)
- EFNA4 (ephrin A4)
- HCK (HCK proto-oncogene, Src family tyrosine kinase)
- MAGI3 (membrane associated guanylate kinase, WW and PDZ domain containing 3)
- EFNA1 (ephrin A1)
- PAK3 (p21 (RAC1) activated kinase 3)
- EFNA5 (ephrin A5)
- FGR (FGR proto-oncogene, Src family tyrosine kinase)
- PATJ (PATJ crumbs cell polarity complex component)
- GRAP (GRB2 related adaptor protein)
- CDC42 (cell division cycle 42)
- PDZD2 (PDZ domain containing 2)
- RAC1 (Rac family small GTPase 1)
- A1BG-AS1 (A1BG antisense RNA 1)
- RAC3 (Rac family small GTPase 3)
- BIRC6 (baculoviral IAP repeat containing 6)
- EFNB1 (ephrin B1)
- LCK (LCK proto-oncogene, Src family tyrosine kinase)
- NUMBL (NUMB like endocytic adaptor protein)
- NFKB1 (nuclear factor kappa B subunit 1)
- EFNB2 (ephrin B2)
- SRC (SRC proto-oncogene, non-receptor tyrosine kinase)
- RAC2 (Rac family small GTPase 2)
- CASK (calcium/calmodulin dependent serine protein kinase)
- AP2S1 (adaptor related protein complex 2 subunit sigma 1)
- YES1 (YES proto-oncogene 1, Src family tyrosine kinase)
- EFNB3 (ephrin B3)
- EFNA2 (ephrin A2)
- PAK1 (p21 (RAC1) activated kinase 1)
- COPS5 (COP9 signalosome subunit 5)
- GRAP2 (GRB2 related adaptor protein 2)
- PAK2 (p21 (RAC1) activated kinase 2)
- GRIN1 (glutamate ionotropic receptor NMDA type subunit 1)
- GRB2 (growth factor receptor bound protein 2)
- ADAM10 (ADAM metallopeptidase domain 10)
- LYN (LYN proto-oncogene, Src family tyrosine kinase)
- GRID2IP (Grid2 interacting protein)

Kinase: EPHA5 (EPH receptor A5)
